ceramide cholinephosphotransferase activity
Bos taurus, Gene Ontology annotations

Catalysis of the reaction: CDP-choline + ceramide = CMP + H+ + sphingomyelin.

Identifier: GO:0047493
Parent terms: is a phosphotransferase activity, for other substituted phosphate groups
Aspect: molecular function
Evidence codes: IBA biological aspect of ancestor; IEA electronic annotation

Genes annotated directly (1):
- SGMS2 (sphingomyelin synthase 2): enables, IBA; IEA
